Organism: Homo sapiens
Source: miEAA, miRPathDB GO Biological process mature

microRNAs (2):
- hsa-miR-184
- hsa-miR-29b-3p

microRNA set: response to interleukin-18
